# GO0031123 rna 3 end processing

Organism: Homo sapiens
Source: miEAA, miRWalk GO mature

microRNAs (15):
- hsa-let-7a-5p
- hsa-let-7b
- hsa-let-7b-5p
- hsa-let-7d-5p
- hsa-miR-100-5p
- hsa-miR-124-3p
- hsa-miR-125a-5p
- hsa-miR-125b-5p
- hsa-miR-151a-3p
- hsa-miR-15b-5p
- hsa-miR-196a-5p
- hsa-miR-26b-5p
- hsa-miR-335-5p
- hsa-miR-484
- hsa-miR-629-5p
